Organism: Homo sapiens
Source: Gene Ontology annotations
Aspect: biological process
Evidence codes: IEA electronic annotation; IGI genetic interaction; IMP mutant phenotype; ISS sequence or structural similarity

Genes annotated directly (6):
- C4B (complement C4B (Chido/Rodgers blood group)): involved in, IGI with UniProtKB:P0C0L4 PMID:19302245; IEA
- C2 (complement C2): involved in, IMP PMID:19302245
- C4A (complement C4A (Chido/Rodgers blood group)): involved in, IGI with UniProtKB:P0C0L5 PMID:19302245; IEA
- CD300LF (CD300 molecule like family member f): involved in, ISS
- CCL2 (C-C motif chemokine ligand 2): involved in, ISS
- C3 (complement C3): involved in, IMP PMID:19302245; IEA

Further genes annotated to more specific terms (2):
- TREM2 (triggering receptor expressed on myeloid cells 2)
- ABCA7 (ATP binding cassette subfamily A member 7)

GO term: positive regulation of apoptotic cell clearance
Any process that activates or increases the frequency, rate or extent of apoptotic cell clearance.
Identifier: GO:2000427
Synonyms: positive regulation of apoptotic cell removal; positive regulation of efferocytosis; positive regulation of programmed cell clearance
Parent terms: is a positive regulation of phagocytosis; is a regulation of apoptotic cell clearance
Regulates: positively regulates apoptotic cell clearance
Child terms with annotated genes: positive regulation of engulfment of apoptotic cell (2)
